KIF3B (Homo sapiens): relations recorded in curated interaction databases

KIF3B interacts with AKAP12 (IntAct/BioGRID) [PMID 27173435]; APC (HPRD) [PMID 11912492]; APP (BioGRID) [PMID 21244100, 21832049]; ARHGEF10 (IntAct) [PMID 19635168]; CLCN5 (IntAct) [PMID 19940036]; DYRK2 (IntAct/BioGRID) [PMID 27173435]; EXOC1 (IntAct) [PMID 31413325]; FMR1 (IntAct) [PMID 31413325]; GOLGA3 (BioGRID) [PMID 35831314]; HNF4A (BIND) [PMID 14988562]; IFT172 (BioGRID) [PMID 35831314]; IFT20 (HPRD) [PMID 12821668]; KIF3A (IntAct/BioGRID/HPRD) [PMID 7559760, 9506951, 11912492, 17825299, 26496610, 27173435 and 4 more]; KIF3C (IntAct/BioGRID) [PMID 27173435]; KIFAP3 (IntAct/BioGRID/HPRD) [PMID 9506951, 26496610, 27173435, 28514442, 33961781, 35271311 and 1 more]; KIFBP (IntAct/BioGRID) [PMID 28514442, 33961781]; LMO2 (BioGRID) [PMID 21988832]; LMO4 (IntAct/BioGRID/HPRD) [PMID 15231748]; MAGOH (IntAct/BioGRID) [PMID 26496610]; MAP3K10 (HPRD) [PMID 9427749]; MAP3K11 (BioGRID) [PMID 9427749]; MAPT (IntAct) [PMID 35063084]; MEX3B (BioGRID) [PMID 29395067]; MOV10 (BioGRID) [PMID 22658674]; NCKAP5 (BioGRID) [PMID 33961781].
KIF3B interacts with NEDD4L (BioGRID) [PMID 19664597]; NHERF2 (IntAct/BioGRID) [PMID 27173435]; NTRK1 (BioGRID) [PMID 25921289]; NXF1 (BioGRID) [PMID 22658674]; PLEKHA4 (BioGRID) [PMID 31091453]; PLOD1 (IntAct/BioGRID) [PMID 30021884]; POLR3H (BioGRID) [PMID 35831314]; PRC1 (BioGRID) [PMID 30217970]; PRKCI (BioGRID) [PMID 35831314]; PRKN (BioGRID) [PMID 35256949, 35509820]; PRNP (BioGRID) [PMID 36543142]; PSMC5 (IntAct/BioGRID) [PMID 27173435]; RAB4A (BioGRID/HPRD) [PMID 12832475]; RAB5A (BioGRID) [PMID 12832475]; RAD21 (BioGRID) [PMID 22145905]; RANBP2 (BioGRID) [PMID 9733766]; RGS20 (IntAct/BioGRID) [PMID 28514442, 33961781]; RPAP2 (BioGRID) [PMID 35831314]; SASH1 (BioGRID) [PMID 30480076]; SAV1 (IntAct/BioGRID) [PMID 27173435]; SMAD4 (BioGRID) [PMID 31932471]; SMC3 (HPRD) [PMID 9506951]; STK3 (IntAct/BioGRID) [PMID 27173435]; STK4 (IntAct/BioGRID) [PMID 27173435]; TRIM67 (BioGRID) [PMID 36215168].
KIF3B interacts with VHL (BioGRID) [PMID 17825299]; VIRMA (BioGRID) [PMID 29507755]; WIZ (BioGRID) [PMID 35831314]; ZRANB1 (BioGRID) [PMID 35944360].
KIF3B is in a complex with KIF3A (IntAct/CORUM) [PMID 14681455, 15048131, 23750925]; KIFAP3 (IntAct) [PMID 14681455, 23750925]; PARD3 (CORUM) [PMID 15048131]; PARD6A (CORUM) [PMID 15048131]; PRKCI (CORUM) [PMID 15048131].